isolated microphthalmia 6
Rattus norvegicus, Rat Genome Database disease ontology annotations

An isolated microphthalmia characterized by autosomal recessive inheritance reduction in eye size that is restricted to the posterior segment of the eye, extreme hyperopia, and short axial length that has material basis in homozygous or compound heterozygous mutation in the PRSS56 gene on chromosome 2q37.

Identifier: DOID:0060835
Synonyms: MCOP6; posterior nonsyndromic microphthalmia; PRSS56-RELATED CONDITION
Parent terms: is a autosomal recessive disease; is a isolated microphthalmia
Evidence codes: ISO sequence orthology; ISS sequence or structural similarity

Genes annotated directly (1):
- Prss56 (serine protease 56): ISO from OMIM; ISO from ClinVar PMID:16199547; ISS from MouseDO
